# ALLETHRIN

Organism: Homo sapiens
Source: DSigDB
Evidence: PubChem bioassay activity

Targets (6):
- AR (androgen receptor): Potency 18.2678 uM
- CYP19A1 (cytochrome P450 family 19 subfamily A member 1): Potency 18.2678 uM
- ESR1 (estrogen receptor 1): Potency 36.449 uM; Ratio Potency (uM) 43.6795 uM; ER Potency (uM) 57.0981 uM; Potency 58.2646 uM
- HSPB1 (heat shock protein family B (small) member 1): Ratio Potency (uM) 48.0918 uM
- NR1I2 (nuclear receptor subfamily 1 group I member 2): Potency 12.5893 uM; Potency 39.8107 uM
- TDP1 (tyrosyl-DNA phosphodiesterase 1): Potency 24.3365 uM
